Gene list: hsa-miR-3687
Species: Homo sapiens
Database: Harmonizome dataset TargetScan Predicted Nonconserved microRNA Targets
Link: http://www.targetscan.org/cgi-bin/targetscan/vert_70/targetscan.cgi?mirg=hsa-miR-3687
Set type: microRNA
Association: target gene-microRNA associations predicted using nonconserved miRNA seed sequences
Measurement: association by computational motif search

Genes (56):
CDR1 SLC9A2 USP30 TMEM167B DDX46 PSME4 CDCP1 TRAF7 VIT GLI4 GYS1 AJAP1 UBR7 UCN2 TFG ANKRD45 ACP3 CELF1 H2BW1 PROSER1 BRME1 PGRMC2 SP8 DUSP16 HAO2
RBBP9 MYDGF SLC25A15 PHLPP1 BCL3 NEURL4 P2RX5 ABLIM1 ARC ADD1 SMARCA5 ATPAF2 COQ8A EXTL3 IFFO1 FAIM2 CYB561 LDLR ACSL4 PLCB2 UBE2J2 FGFRL1 CDHR3 IQSEC2 PIM3
BAIAP2 HMOX1 FAM53B SIK1 MFGE8 CYP7A1
